peptidyl-proline 3-dioxygenase activity
Mus musculus, Gene Ontology annotations

Catalysis of the reaction: peptidyl L-proline + 2-oxoglutarate + O2 = peptidyl trans-3-hydroxy-L-proline + succinate + CO2.

Identifier: GO:0031544
Parent terms: is a peptidyl-proline dioxygenase activity
Child terms with annotated genes: procollagen-proline 3-dioxygenase activity (3)
Aspect: molecular function
Evidence codes: IEA electronic annotation; ISO sequence orthology; ISS sequence or structural similarity

Genes annotated directly (1):
- Ogfod1 (2-oxoglutarate and iron-dependent oxygenase domain containing 1): enables, ISS; IEA; ISO

Further genes annotated to more specific terms (3):
- P3h1 (prolyl 3-hydroxylase 1)
- P3h2 (prolyl 3-hydroxylase 2)
- P3h3 (prolyl 3-hydroxylase 3)
